G-quadruplex DNA formation
Gallus gallus, Gene Ontology annotations

A DNA metabolic process that results in the formation of G-quadruplex DNA structures, in which groups of four guanines adopt a flat, cyclic Hoogsteen hydrogen-bonding arrangement known as a guanine tetrad or G-quartet. The stacking of several layers of G-quartets forms G-quadruplexes, in which one or more DNA single strands are assembled in parallel and/or antiparallel, with interactions that can be either intra- or intermolecular in nature.

Identifier: GO:0071919
Synonyms: G quadruplex DNA formation; G quartet DNA formation; G-quartet DNA formation
Parent terms: is a DNA metabolic process
Aspect: biological process
Evidence codes: IEA electronic annotation

Genes annotated directly (1):
- CNBP (CCHC-type zinc finger nucleic acid binding protein): involved in, IEA
